Organism: Rattus norvegicus
Source: Gene Ontology annotations
Aspect: cellular component
Evidence codes: IEA electronic annotation

Genes annotated directly (3):
- Lama2 (laminin subunit alpha 2): part of, IEA
- Lamb1 (laminin subunit beta 1): part of, IEA
- Lamc3 (laminin subunit gamma 3): part of, IEA

GO term: laminin-213 trimer
A laminin complex composed of alpha2, beta1 and gamma3 polypeptide chains.
Identifier: GO:0043261
Synonyms: laminin-12 complex; laminin-213 complex
Parent terms: is a laminin trimer
